1-acylglycerophosphoserine O-acyltransferase activity
Caenorhabditis elegans, Gene Ontology annotations

Catalysis of the reaction:a 1-acyl-sn-glycero-3-phospho-L-serine + an acyl-CoA = a 1,2-diacyl-sn-glycero-3-phospho-L-serine + CoA.

Identifier: GO:0106263
Parent terms: is a acyltransferase activity, transferring groups other than amino-acyl groups
Aspect: molecular function
Evidence codes: IEA electronic annotation

Genes annotated directly (1):
- mboa-6 (Lysophospholipid acyltransferase 5): enables, IEA
